GO0030891 vcb complex
Mus musculus, miEAA, miRWalk GO mature

microRNAs (3):
- mmu-miR-24-3p
- mmu-miR-541-5p
- mmu-miR-15a-5p
